# apathy

Organism: Homo sapiens
Source: Harmonizome dataset HPO Gene-Disease Associations
Set type: phenotype
Association: gene-phenotype associations by mapping disease genes to disease phenotypes
Measurement: association by data aggregation

Lack of emotion or emotional expression; a disorder of motivation that persists over time. (Human Phenotype Ontology, HP_0000741)

Genes (16):
- C9orf72 (C9orf72-SMCR8 complex subunit)
- CHMP2B (charged multivesicular body protein 2B)
- DCTN1 (dynactin subunit 1)
- DNMT1 (DNA methyltransferase 1)
- EHMT1 (euchromatic histone lysine methyltransferase 1)
- GBA1 (glucosylceramidase beta 1)
- GM2A (ganglioside GM2 activator)
- GRN (granulin precursor)
- HEXA (hexosaminidase subunit alpha)
- JPH3 (junctophilin 3)
- MAPT (microtubule associated protein tau)
- PDGFB (platelet derived growth factor subunit B)
- PRNP (prion protein (Kanno blood group))
- PSEN1 (presenilin 1)
- SPAST (spastin)
- TARDBP (TAR DNA binding protein)

Link: http://compbio.charite.de/hpoweb/showterm?id=HP:0000741
